GO term: histone H3K9me2/H3K9me3 demethylase activity
Species: Mus musculus
Database: Gene Ontology annotations
Description: Catalysis of the removal of a methyl group from a tri or a dimethyl-lysine residue at position 9 of the histone H3 protein. This is a dioxygenase reaction that is dependent on Fe(II) and 2-oxoglutarate.
Identifier: GO:0140684
Synonyms: histone H3-tri/dimethyl-lysine-9 demethylase activity
Parent terms: is a 2-oxoglutarate-dependent dioxygenase activity; is a histone H3K9 demethylase activity
Aspect: molecular function
Evidence codes: IEA electronic annotation; IMP mutant phenotype; ISO sequence orthology; ISS sequence or structural similarity

Genes annotated directly (5):
- Kdm4d (lysine (K)-specific demethylase 4D): enables, IEA; ISS; ISO
- Kdm1a (lysine (K)-specific demethylase 1A): enables, IMP PMID:20833138
- Kdm4c (lysine (K)-specific demethylase 4C): enables, IEA; ISO
- Kdm4a (lysine (K)-specific demethylase 4A): enables, IEA; ISO
- Kdm4b (lysine (K)-specific demethylase 4B): enables, IEA; ISS; ISO
